Pathway: Endogenous TLR signaling
Species: Mus musculus
Database: NCI-Nature Pathway Interaction Database, Enrichment Map gene sets
Note: members projected from human orthologs

Genes (24):
- Bgn (biglycan)
- Tlr1 (toll-like receptor 1)
- Tlr4 (toll-like receptor 4)
- Irak1 (interleukin-1 receptor-associated kinase 1)
- Ikbkg (inhibitor of kappaB kinase gamma)
- Saa2 (serum amyloid A 2)
- Irak2 (interleukin-1 receptor-associated kinase 2)
- Ticam1 (TIR domain containing adaptor molecule 1)
- Irak4 (interleukin-1 receptor-associated kinase 4)
- S100a9 (S100 calcium binding protein A9 (calgranulin B))
- Cd14 (CD14 antigen)
- Chuk (conserved helix-loop-helix ubiquitous kinase)
- Tlr3 (toll-like receptor 3)
- S100a8 (S100 calcium binding protein A8 (calgranulin A))
- Hspd1 (heat shock protein 1 (chaperonin))
- Ly96 (lymphocyte antigen 96)
- Myd88 (myeloid differentiation primary response gene 88)
- Ikbkb (inhibitor of kappaB kinase beta)
- Sftpa1 (surfactant associated protein A1)
- Rhoa (ras homolog family member A)
- Tlr6 (toll-like receptor 6)
- Vcan (versican)
- Tlr2 (toll-like receptor 2)
- Tirap (toll-interleukin 1 receptor (TIR) domain-containing adaptor protein)
